# ELF3

Organism: Homo sapiens
Source: Harmonizome dataset Pathway Commons Protein-Protein Interactions
Set type: interacting protein
Association: protein-protein associations from low-throughput or high-throughput protein-protein interaction data
Measurement: association by data aggregation

E74-like factor 3 (ets domain transcription factor, epithelial-specific ).  (NCBI Entrez Gene Database, 1999)

Genes (53):
AKAP9 ATIC BTRC CALR CREBBP DDX3X EEF1D EGFR EHF EP300 EPS15 ETFA EWSR1 FSCN1 GANAB GARS1 H2BC7 HNF1A HNF4A ISG15 JAK1 JUN KCTD5 KRT31 KRT36
KRT37 KRT82 KRTAP11-1 MAPK1 MAPK15 MAPK3 MAPK6 MAPK7 MAPK8 MED23 MSN MYC NFKB1 NLRC3 NUDC P4HB PAK1 PLA2G4A PRKCSH PSMD6 SPG7 SUMO2 TAF9 TARS1 TBP
UBC UBE2D1 UBE2D2

Link: http://www.ncbi.nlm.nih.gov/gene/1999
